Organism: Homo sapiens
Source: Enrichr library DisGeNET
Set type: genes associated with a disease
Resource: https://www.disgenet.org

Genes (24):
- BCL2 (BCL2 apoptosis regulator)
- CALCA (calcitonin related polypeptide alpha)
- MAL (mal, T cell differentiation protein (MAL blood group))
- TP53 (tumor protein p53)
- CADM1 (cell adhesion molecule 1)
- TLR3 (toll like receptor 3)
- RBM45 (RNA binding motif protein 45)
- PDXP (pyridoxal phosphatase)
- MMP9 (matrix metallopeptidase 9)
- STS (steroid sulfatase)
- TACSTD2 (tumor associated calcium signal transducer 2)
- TLR1 (toll like receptor 1)
- RECK (reversion inducing cysteine rich protein with kazal motifs)
- TSHR (thyroid stimulating hormone receptor)
- MUC4 (mucin 4, cell surface associated)
- MTHFR (methylenetetrahydrofolate reductase)
- PYCARD (PYD and CARD domain containing)
- IL10 (interleukin 10)
- GSTT1 (glutathione S-transferase theta 1)
- SLC12A9 (solute carrier family 12 member 9)
- CDKN2A (cyclin dependent kinase inhibitor 2A)
- POU4F1 (POU class 4 homeobox 1)
- CDKN1A (cyclin dependent kinase inhibitor 1A)
- HLA-DRB1 (major histocompatibility complex, class II, DR beta 1)

Set: Cervix Diseases
